Organism: Homo sapiens
Source: Enrichr library DisGeNET
Set type: genes associated with a disease
Resource: https://www.disgenet.org

Genes (36):
ABL1 ANPEP ARFGEF1 ARID2 BTN2A1 BTN3A3 CANX CCDC8 CHAF1A CIP2A CTR9 CUX1 EBI3 ELP1 ERVW-1 HLA-DPB1 HPGDS IFNAR1 IFNG IL10RB IL18R1 IL6 IL7R LAMP3 LSAMP
MIR206 MRC1 MTR PIK3R4 PRH2 RA27 RAB3GAP2 TFRC TG TGM1 TPO

Set: Rubella
